dynein axonemal particle
Mus musculus, Gene Ontology annotations

An aggregation of axonemal dyneins, their specific assembly factors, and broadly-acting chaperones that is located in the cytoplasm.

Identifier: GO:0120293
Parent terms: is a intracellular membraneless organelle; part of cytoplasm
Aspect: cellular component
Evidence codes: IBA biological aspect of ancestor; IEA electronic annotation; ISO sequence orthology; ISS sequence or structural similarity

Genes annotated directly (3):
- Dnaaf5 (dynein, axonemal assembly factor 5): is active in, IBA | located in, ISS; ISO
- Dnaaf8 (dynein axonemal assembly factor 8): located in, IEA; ISO
- Dnai1 (dynein axonemal intermediate chain 1): located in, ISS; IEA; ISO

Genes annotated directly: located in, ISS; IEA (17):
Dnaaf10, Dnaaf11, Dnaaf2, Dnaaf3, Dnaaf4, Dnai2, Dnai4, Dnali1, Dynlt2b, Hsp90ab1, Nme9, Ruvbl1, Ruvbl2, Spag1, Stip1, Wdr18, Zmynd10
